Organism: Homo sapiens
Source: miEAA, NPInter precursor

microRNAs (2):
hsa-mir-196a-2, hsa-mir-98

microRNA set: HEATR3
